Organism: Rattus norvegicus
Source: Reactome, Enrichment Map gene sets
Note: members projected from human orthologs

Genes (15):
- Ppcs (phosphopantothenoylcysteine synthetase)
- Vnn1 (vanin 1)
- Pank1 (pantothenate kinase 1)
- Dcakd (dephospho-CoA kinase domain containing)
- Pank3 (pantothenate kinase 3)
- Ppcdc (phosphopantothenoylcysteine decarboxylase)
- Aasdhppt (aminoadipate-semialdehyde dehydrogenase-phosphopantetheinyl transferase)
- Fasn (fatty acid synthase)
- Slc25a42 (solute carrier family 25, member 42)
- Pank2 (pantothenate kinase 2)
- Slc5a6 (solute carrier family 5 member 6)
- Coasy (Coenzyme A synthase)
- Pdzd11 (PDZ domain containing 11)
- Pank4 (pantothenate kinase 4)
- Slc25a16 (solute carrier family 25 member 16)

Pathway: Vitamin B5 (pantothenate) metabolism
Identifier: 10184987
